detection of chemical stimulus involved in sensory perception of taste
Macaca mulatta, Gene Ontology annotations

The series of events involved in the perception of taste in which a gustatory chemical stimulus is received and converted into a molecular signal.

Identifier: GO:0050912
Synonyms: perception of taste, detection of chemical stimulus; perception of taste, sensory detection of chemical stimulus; perception of taste, sensory transduction of chemical stimulus; sensory detection of chemical stimulus during perception of taste; sensory detection of taste; sensory transduction of chemical stimulus during perception of taste
Parent terms: is a detection of chemical stimulus involved in sensory perception; part of sensory perception of taste
Child terms with annotated genes: detection of chemical stimulus involved in sensory perception of bitter taste (35); detection of chemical stimulus involved in sensory perception of sour taste (1); detection of chemical stimulus involved in sensory perception of sweet taste (2)
Aspect: biological process
Evidence codes: IEA electronic annotation

Genes annotated directly (2):
- FFAR4 (free fatty acid receptor 4): involved in, IEA
- PKD2L1 (polycystin 2 like 1, transient receptor potential cation channel): involved in, IEA

Further genes annotated to more specific terms (37):
AZGP1 CA6 GNAT2 LOC693513 LOC693643 LOC693777 LOC693892 LOC694161 LOC704388 LPO PIGR PIP RTP1 RTP2 RTP3 RTP4 RTP5 TAS1R2 TAS1R3 TAS2R1 TAS2R10 TAS2R13 TAS2R14 TAS2R16 TAS2R3
TAS2R38 TAS2R39 TAS2R4 TAS2R40 TAS2R41 TAS2R42 TAS2R46 TAS2R5 TAS2R60 TAS2R7 TAS2R8 TAS2R9
